# plasmanylethanolamine desaturase activity

Organism: Rattus norvegicus
Source: Gene Ontology annotations
Aspect: molecular function
Evidence codes: ISO sequence orthology

Catalysis of the reaction:1-(1,2-saturated alkyl)-2-acyl-sn-glycero-3-phosphoethanolamine + 2 Fe(II)-[cytochrome b5] + 2 H+ + O2 = 1-O-(1Z-alkenyl)-2-acyl-sn-glycero-3-phosphoethanolamine + 2 Fe(III)-[cytochrome b5] + 2 H2O.

Genes annotated directly (1):
- Peds1 (plasmanylethanolamine desaturase 1): enables, ISO

Identifier: GO:0050207
Synonyms: plasmenylethanolamine desaturase activity
Parent terms: is a oxidoreductase activity, acting on paired donors, with oxidation of a pair of donors resulting in the reduction of molecular oxygen to two molecules of water
